proprioception
Homo sapiens, Harmonizome dataset GO Biological Process Annotations 2015

The series of events by which an organism senses the position, location, orientation, and movement of the body and its parts. Proprioception is mediated by proprioceptors, sensory nerve terminals found in muscles, tendons, and joint capsules, which give information concerning movements and position of the body. The receptors in the labyrinth are sometimes also considered proprioceptors. (Gene Ontology, GO_0019230)

Link: http://amigo.geneontology.org/amigo/term/GO:0019230
Set type: biological process

Genes (4):
- FXN (frataxin)
- GBX1 (gastrulation brain homeobox 1)
- MECP2 (methyl-CpG binding protein 2)
- POU4F1 (POU class 4 homeobox 1)
